Organism: Caenorhabditis elegans
Source: WormCat

Genes (16):
egl-21, F02D8.4, F45E1.5, lron-11, pcp-1, pcp-2, pcp-5, suro-1, T06A4.1, T06A4.3, W01A8.6, Y18H1A.9, Y32F6A.5, Y47G6A.19, Y59C2A.1, ZC434.9

Category: Proteolysis general: carboxypeptidase
